Organism: Danio rerio
Source: ZFIN single-gene phenotypes, by affected structure or process
Aspect: biological process

Genes whose perturbation gives this phenotype (1):
- tuba8l3 (tubulin, alpha 8 like 3): (process quality) tuba8l3<j115e1/j115e1> ZDB-PUB-100811-9

Phenotype: peripheral nervous system myelin maintenance
The process in which the structure and material content of mature peripheral nervous system myelin is kept in a functional state.
Identifier: GO:0032287
Synonyms: myelin maintenance in peripheral nervous system; peripheral nervous system myelin sheath maintenance
Parent terms: is a myelin maintenance; part of myelination in peripheral nervous system
